Organism: Mus musculus
Source: miEAA, miRWalk GO mature

microRNAs (2):
mmu-miR-136-5p mmu-miR-541-5p

microRNA set: GO0045088 regulation of innate immune response
